positive regulation of release of cytochrome c from mitochondria
Canis lupus familiaris, Gene Ontology annotations

Any process that increases the rate, frequency or extent of release of cytochrome c from mitochondria, the process in which cytochrome c is enabled to move from the mitochondrial intermembrane space into the cytosol, which is an early step in apoptosis and leads to caspase activation.

Identifier: GO:0090200
Parent terms: is a positive regulation of organelle organization; is a regulation of release of cytochrome c from mitochondria
Regulates: positively regulates release of cytochrome c from mitochondria
Aspect: biological process
Evidence codes: IBA biological aspect of ancestor; IEA electronic annotation

Genes annotated directly (4):
- BBC3 (BCL2 binding component 3): involved in, IEA; IBA
- A0A8I3QT53: involved in, IBA; IEA
- MLLT11 (MLLT11 transcription factor 7 cofactor): involved in, IBA; IEA
- FAM162A (family with sequence similarity 162 member A): involved in, IBA; IEA

Genes annotated directly: involved in, IEA (6):
BID BNIP3 MMP9 PINK1 PMAIP1 PYCARD
